Organism: Homo sapiens
Source: Harmonizome dataset GeneRIF Biological Term Annotations
Set type: biological term
Association: gene-biological term associations from literature-supported statements describing functions of genes
Measurement: association by literature curation

Genes (72):
- ADCYAP1R1 (ADCYAP receptor type I)
- ADH1B (alcohol dehydrogenase 1B (class I), beta polypeptide)
- ADH1C (alcohol dehydrogenase 1C (class I), gamma polypeptide)
- ADH4 (alcohol dehydrogenase 4 (class II), pi polypeptide)
- ANKK1 (ankyrin repeat and kinase domain containing 1)
- ANPEP (alanyl aminopeptidase, membrane)
- APOB (apolipoprotein B)
- APOE (apolipoprotein E)
- ARRB2 (arrestin beta 2)
- BCHE (butyrylcholinesterase)
- BDNF (brain derived neurotrophic factor)
- CARTPT (CART prepropeptide)
- CD14 (CD14 molecule)
- CHRM2 (cholinergic receptor muscarinic 2)
- CNR1 (cannabinoid receptor 1)
- CNR2 (cannabinoid receptor 2)
- COMT (catechol-O-methyltransferase)
- CREB1 (cAMP responsive element binding protein 1)
- CRHR1 (corticotropin releasing hormone receptor 1)
- CRHR2 (corticotropin releasing hormone receptor 2)
- CRP (C-reactive protein)
- CTNNB1 (catenin beta 1)
- CXCR4 (C-X-C motif chemokine receptor 4)
- CYP2C19 (cytochrome P450 family 2 subfamily C member 19)
- CYP2C9 (cytochrome P450 family 2 subfamily C member 9)
- CYP2D6 (cytochrome P450 family 2 subfamily D member 6 (gene/pseudogene))
- CYP2E1 (cytochrome P450 family 2 subfamily E member 1)
- DBH (dopamine beta-hydroxylase)
- DISC1 (DISC1 scaffold protein)
- DKK1 (dickkopf Wnt signaling pathway inhibitor 1)
- DLG4 (discs large MAGUK scaffold protein 4)
- DRD1 (dopamine receptor D1)
- DRD2 (dopamine receptor D2)
- DRD4 (dopamine receptor D4)
- FAAH (fatty acid amide hydrolase)
- FKBP5 (FKBP prolyl isomerase 5)
- GABRA1 (gamma-aminobutyric acid type A receptor subunit alpha1)
- GABRA2 (gamma-aminobutyric acid type A receptor subunit alpha2)
- GABRB2 (gamma-aminobutyric acid type A receptor subunit beta2)
- GABRG2 (gamma-aminobutyric acid type A receptor subunit gamma2)
- GGT2P (gamma-glutamyltransferase 2, pseudogene)
- GRIK3 (glutamate ionotropic receptor kainate type subunit 3)
- GRIN3B (glutamate ionotropic receptor NMDA type subunit 3B)
- GSTP1 (glutathione S-transferase pi 1)
- HEXB (hexosaminidase subunit beta)
- HOMER1 (homer scaffold protein 1)
- HTR1B (5-hydroxytryptamine receptor 1B)
- HTR2A (5-hydroxytryptamine receptor 2A)
- IL6 (interleukin 6)
- KCNMB4 (potassium calcium-activated channel subfamily M regulatory beta subunit 4)
- KRAS (KRas proto-oncogene, GTPase)
- MAOA (monoamine oxidase A)
- MOBP (myelin associated oligodendrocyte basic protein)
- NCS1 (neuronal calcium sensor 1)
- NEWENTRY
- NPY (neuropeptide Y)
- NR3C1 (nuclear receptor subfamily 3 group C member 1)
- NRDC (nardilysin convertase)
- NRXN3 (neurexin 3)
- OPRM1 (opioid receptor mu 1)
- PDYN (prodynorphin)
- PENK (proenkephalin)
- PTPRB (protein tyrosine phosphatase receptor type B)
- RASGRF2 (Ras protein specific guanine nucleotide releasing factor 2)
- SERPINA1 (serpin family A member 1)
- SLC6A3 (solute carrier family 6 member 3)
- SLC6A4 (solute carrier family 6 member 4)
- TF (transferrin)
- TPH1 (tryptophan hydroxylase 1)
- TSPO (translocator protein)
- VKORC1 (vitamin K epoxide reductase complex subunit 1)
- WWC1 (WW and C2 domain containing 1)

Gene list: abuse
